POLR2A small intestine mm9
Mus musculus, Enrichr library ENCODE TF ChIP-seq 2015

Set type: target genes near binding peaks of a transcription factor in ChIP experiments
Resource: http://genome.ucsc.edu/ENCODE/downloads.html

Genes (2000):
1110038B12Rik, 1110038F14Rik, 1600020E01Rik, 1700003G18Rik, 1700030A11Rik, 1700066M21Rik, 1700101I11Rik, 1810010H24Rik, 1810030O07Rik, 2010003K11Rik, 2010310C07Rik, 2210039B01Rik, 2210408F21Rik, 2300009A05Rik, 2310001H17Rik, 2310022A10Rik, 2310030G06Rik, 2310034G01Rik, 2310057M21Rik, 2410006H16Rik, 2510002D24Rik, 2510039O18Rik, 2610035D17Rik, 2610318N02Rik, 2610528J11Rik,
2900060B14Rik, 2900097C17RIK, 3110040N11Rik, 3830408C21Rik, 4930429F24Rik, 4930453N24Rik, 4930455D15Rik, 4930471M09Rik, 4930473A02Rik, 4930481A15Rik, 4930549G23Rik, 4933421O10Rik, 5031439G07Rik, 5730409E04Rik, 5730455P16Rik, 5830428M24Rik, 6230400D17Rik, 6530402F18Rik, 9030612E09Rik, 9130401M01Rik, 9230114K14Rik, A430093F15Rik, A930015D03Rik, Aacs, Aars2,
Aatf, Abca1, Abcb6, Abcc6, Abcf1, ABP1, Abraxas1, Abt1, Abtb2, Acaa2, Acbd7, Acd, Ace, Acer1, Acot12, Acot2, Acp2, Acrbp, Acsf3, Actr1a, Actr1b, Actr6, Adam10, Adamts10, Adamts17,
Adamtsl4, Adcy3, Adcy4, Adgrd1, Adh1, Adh5, Adm, Adnp2, Adprs, Adrb2, Afg3l2, Aggf1, Agpat2, Agps, Agrn, Ahcy, Ahr, Ahsa1, AI317395, AI464131, AI661453, AI837181, Aifm1, Airim, Ak3,
Akirin1, Akt2, Alad, Alcam, Aldh1l1, Aldh3a2, Aldh3b1, Aldh6a1, Aldob, Alg13, Alg8, Alg9, Alkbh1, Alkbh2, Alkbh7, Amd1, Amd2, Amer1, Ammecr1, Amn, Amotl2, Angptl8, Ank, Ankib1, Ankrd10,
Ankrd12, Ankrd37, Ankrd39, Ankrd54, Aox1, Ap1s2, Ap1s3, Ap3m1, Ap5s1, Apc, Apcdd1, Apex1, Apmap, Apob, App, Aqp3, Arcn1, Areg, Arfgap2, Arfip1, Por, Arhgap11a, Arhgap10, Arhgap28, Arhgap29,
Arhgap4, Arhgap42, Arhgap8, Arhgef2, Arhgef3, Arhgef37, Arl6ip4, Arl6ip5, Arl8a, Armc1, Armh3, Arpc3, Arpc5l, Arrdc3, Ascc2, Asf1b, Asl, Asns, Asrgl1, Aste1, Atad3a, Atcayos, Atf6, Atf7, Atf7ip,
Atg4b, Atmin, Atoh1, Atoh8, Atox1, Atp1b1, Atp2a2, Atp5mc3, Atp5me, Atp5mg, Atp5mj, Atp5mk, Atp6v0c, Atp6v0c-ps2, Atp6v0d1, Atp6v1a, Atp6v1e1, Atp6v1h, Atp8b1, Atp8b3, Atxn10, AU041133, Avpi1, AW554918, Azin1,
B2m, B3galnt1, B3galnt2, B3gnt9, B4galnt2, B9d1, Bahcc1, Baiap2, Bambi, Basp1, Batf, Batf2, Baz1a, Baz1b, Bbs1, Bbs12, BC031181, Bcl3, Bcl9, Bco1, Bdkrb2, Bend4, Bik, Bin2, Bltp3a,
Bmp7, Bms1, Bnip1, Bnip5, Bod1, Bola1, Bola3, Borcs8, Bpgm, Bphl, Bpnt2, Brap, Brd1, Brf2, Brms1, Bst2, Btbd10, Btbd7, Bub3, Bud31, C1d, C1qa, C2cd4b, C78339, Ca8,
Ca9, Cabyr, Cachd1, Cad, Cadm1, Calcrl, Calhm2, Calm1, Camk1, Camsap1, Capn7, Capn8, Capns1, Capza1, Capza2, Carf, Caskin2, Casp3, Castor2, Cav2, Cavin1, Cavin3, Cbln1, Cbr3, Cbx4,
Cbx5, Ccar2, Ccdc122, Ccdc126, Ccdc14, Ccdc174, Ccdc3, Ccdc57, Ccdc66, Ccdc68, Ccrl2, Ccz1, Cd24a, Cd38, Cd52, Cd74, Cd79b, Cd93, Cda, Cdadc1, Cdan1, Cdc123, Cdc25a, Cdc25c, Cdc37,
Cdc42ep1, Cdc42ep2, Cdca4, Cdip1, Cdk18, Cdk2ap2, Cdk4, Cdk9, Cdo1, Cdr2l, Cds2, Cdx1, Ceacam18, Ceacam20, Cebpa, Cenps, Cep120, Cep152, Cep63, Cep76, Cep85l, Cfap43, Cfap45, Cfap77, Cfap91,
Cfdp1, Ch25h, Chaf1b, Chaserr, Chmp2b, Chmp4c, Chpf2, Chrd, Chrm2, Chst15, Chst2, Chsy1, Chtf8, Churc1, Cideb, Cited2, Cited4, Cklf, Clasrp, Cldn34c1, Cldn4, Clhc1, Clic3, Clic4, Clic5,
Clip1, Clk4, Clpb, Cltb, Cltc, Cmss1, Cmtm6, Cnn3, Cnot11, Cnot3, Cnot6, Cnpy2, Cnpy3, Coa3, Coasy, Cog3, Col13a1, Col1a1, Col5a3, Commd2, Copb1, Cope, Copg1, Cops2, Cops3,
Cops5, Copz1, Coq5, Coq9, Coro1b, Cort, Cox11, Cox19, Cox7a2l, Cox7c, Cpq, Crcp, Creb3l2, Creb3l4, Creg1, Crim1, Crk, Crlf3, Crnkl1, Cryl1, Cryz, Cs, Cse1l, Csnk1e, Cspg4,
Csrnp2, Csrp2, Cst3, Cstf2, Cstpp1, Cth, Ctnnbip1, Ctnnd1, Ctsl, Cul2, Cwf19l2, Cxcl11, Cxcr4, Cxxc5, Cyb5a, Ahrr, Cyp1b1, Cyp2b10, Cyp2j9, Cyp2s1, Cyp3a11, Cyp3a13, Cyp4b1, Cyp4f13, Cyren,
D030056L22Rik, D130017N08Rik, D630039A03Rik, Dact1, Daglb, Dand5, Dcaf6, Dcbld2, Dclk2, Dcps, Dctn5, Dcun1d5, Ddb1, Ddit3, Ddt, Ddx1, Ddx3x, Ddx46, Ddx5, Ddx50, Ddx56, Degs1, Dennd11, Dennd2a, Dennd4a,
Depdc7, Deptor, Dera, Derl1, Des, Desi1, Dgat2, Dgcr6, Dgkq, Dglucy, Dhdds, Dhdh, Dhrs3, Hrh2, Dhx36, Dhx58, Diaph1, Dio1, Dlgap5, Dnaaf5, Dnaja4, Dnajb14, Dnajb4, Dnajb6, Dnajb9,
Dnajc14, Dnajc16, Dnajc19, Dnajc2, Dnajc22, Dnajc25, Dnajc28, Dnmt3a, Dnttip2, Dock2, Dock8, Donson, Gpt, Dpagt1, Dpcd, Dpp7, Dpp8, Dpyd, Drg2, Dstyk, Dus1l, Dusp1, Dusp2, Dusp23, Dusp7, Dvl2,
Dxz4, Dync1li1, Dzip3, Eci1, Eci3, Edc3, Edn2, Ednra, Eeig2, Eepd1, Efcab7, Efhd2, Efnb1, Egr1, Eid2, Eif2s3y, Eif3e, Eif3g, Eif3l, Elf1, Elf3, Elmo3, Eln, Elob, Emc3,
Emc4, Emd, Eme2, Endog, Enho, Enox1, Enpp7, Entpd1, Entpd7, Entrep3, Ep400, Nbl1, Epha4, Ephb2, Ephb3, Ephx1, Epn2, Eprs1, Eps8l2, Epsti1, Ercc2, Erg28, Ern1, Errfi1, Espn,
Esyt1, Etfb, Ets1, Etv4, Etv5, Evl, Evpl, Exd2, Exoc4, Exoc7, Exosc2, Exosc6, Ext2, F2r, F2rl1, F8a, Faap24, Fabp1, Fabp5, Fabp6, Fadd, Fads2, Fads6, Fah, Fam110b,
Fam117b, Fam131a, Fam151a, Fam168a, Fam20b, Fam219a, Fam220a, Fam229b, Fam241b, Fam3b, Fam3c, Fam43a, Fam78a, Fam89a, Fam98b, Fancm, Far2, Farp1, Farsa, Farsb, Fbh1, Fbn1, Fbp2, Fbrsl1, Fbxl9,
Fbxo28, Fbxo31, Fbxo33, Fbxo8, Fbxw9, Fcgbp, Fdx1, Fdx2, Ffar4, Fgfrl1, Fgr, Fis1, Fkbp4, Fkbpl, Fktn, Fli1, Flt1, Flvcr1, Fmnl1, Fmnl2, Fn1, Fn3k, Fnbp1l, Fntb, Fos,
Fosb, Foxa3, Foxred1, Foxs1, Frmd3, Frmd6, Frmd8, Frs2, Fscn1, Fsd1l, Fstl3, Fundc1, Fxr2, Fxyd1, Fyn, Fzd1, Fzd7, G3bp1, G6pc1, G6pc3, Gab1, Gabarapl2, Gabre, Gadd45a, Gadd45b,
Gadd45gip1, Galnt10, Galnt18, Galnt5, Galnt6, Ganab, Gapdh, Gas2l1, Gas5, Gata5, Gata6, Gatad1, Gatm, Gbf1, Gca, Gch1, Gclc, Gcn1, Gde1, Rgs16, Gdf15, Gdpd5, Gemin7, Get1, Gfus, Ggct,
Ggnbp1, Ggnbp2, Ggt5, Ggt6, Gins4, Gipc2, Gjb1, Gk5, Glod5, Glrx3, Glrx5, Gls, Gltp, Glul, Gm11545, Gm15408, Gm3336, Gm4890, Gm4925, Gm5069, Gm5464, Gm6644, Gm9926, Gnai2, Gnb1,
Gnb2, Gng11, Gng3, Gng7, Gnpda2, Golt1a, Gorasp1, Gosr1, Got2, Gpa33, Gpatch3, Gpd1, Gphr, Gpi1, Gpr39, Gpr55, Gprasp3, Gprc5a, Gprin3, Gpsm2, Gpt2, Gramd2b, Grap, Grina, Gsdmd,
Gsdme, Gss, Gstp1, Gstp2, Gtf2b, Gtf2f2, Gtf3c1, Gtf3c3, Gtf3c6, Guca2a, Gucy2c, Gusb, H1f2, H1f4, H2-Aa, H2-D1, H2-K2, H2-Q1, H2-Q2, H2-T22, H2ac13, H2ac15, H2ac20, H2ac7, H2ax,
H2az1, H2bc13, H2bc14, H2bc18, H2bc8, H3c10, H3c13, H3c4, H3f3b, H4c1, H4c14, H4c2, H4c3, H4c4, H4c9, Hacd2, Hadh, Hand2, Harbi1, Haus6, Hax1, Ppox, Hdac11, Hdac2, Hdgfl2,
Hdhd3, Hdhd5, Heca, Hectd1, Hectd4, Hemk2, Hes1, Hhex, Hibadh, Hic2, Higd2a, Hint2, Hira, Hirip3, Hmbox1, Hmces, Hmcn1, Hmgb1, Hmgcs2, Hmgxb4, Hnf4a, Hnrnph3, Hpf1, Hpgd, Hps3,
Hs3st3a1, Hs3st3b1, Hs3st6, Hs6st1, Hsbp1, Hsd17b10, Hsd17b11, Hsf4, Hsh2d, Hsp90ab1, Hsp90b1, Hspa5, Hspa8, Hus1, Hyal2, Hyls1, Hypk, Ice2, Icosl, Id1, Id2, Idh3a, Idh3b, Ids, Ier5,
Ier5l, Ifi30, Ifit1bl2, Ifit2, Ifrd1, Ift46, Ift54, Ift81, Ighmbp2, Igsf23, Igsf3, Il10ra, Il13ra1, Il22ra1, Il2rb, Il34, Il4ra, Il6ra, Ilf2, Inip, Inpp5a, Inpp5e, Rif1, Insl6, Ints12, Ints2,
Ints6, Intu, Ip6k2, Iqcc, Iqce, Iqgap3, Iqsec2, Ireb2, Irf2bp1, Irf4, Irf7, Irf8, Isg15, Itga2, Itgb5, Itm2b, Itpk1, Itpr1, Itsn1, Jpt1, Kansl2, Kantr, Kbtbd7, Kcnk5, Kcnn3,
Kcnq1ot1, Kctd3, Kctd6, Kctd7, Kdelr1, Kdf1, Kdm1a, Kdm2a, Kdm3a, Kdm5c, Kdr, Khk, Kif1b, Mpp1, Kin, Kis2, Kitl, Klf15, Klf4, Klf5, Klf9, Klhl12, Klhl29, Klhl36, Kpnb1, Krt18,
Krt19, Krt20, Krt23, Krt7, Krt80, Krtcap2, Kti12, Laptm5, Large2, Larp4b, Lars2, Lasp1, Lat, Lats2, Layn, Lct, Ldaf1, Ldah, Ldb1, Ldb3, Ldhd, Leprot, Letm1, Letm2, Lgmn,
Lgr4, Lgr5, Lin7c, Lipg, Lix1l, Lman2l, Lmbrd2, Lmnb2, Lmod1, Lonp1, Lrat, Lratd1, Lrba, Lrch1, Lrig1, Lrp4, Lrpap1, Lrrc20, Lrrc25, Lrrc26, Lrrc41, Lrrc59, Lrrc74b, Lrrc8c, Lrrk1,
Lsm5, Lurap1l, Ly6m, Ly75, Lypla2, Lyset, Lysmd3, Lzic, Lzts3, Mab21l2, Mad1l1, Mafb, Magi1, Magoh, Malat1, Mall, Manf, Map2k4, Map3k2, Mapk1ip1l, Ebf3, Mapre3, MARC2, Marchf5, Marchf7, Mat2a,
Matcap1, Mbd1, Mcat, Mcm6, Mcmbp, Mea1, Med17, Med20, Med25, Med27, Med4, Mef2b, Mef2d, Metrnl, Mettl15, Mettl18, Mettl21a, Mettl22, Mettl3, Mettl4, Mettl5, Mettl9, Mff, Mfng, Mfsd6,
Mgst3, Micu1, Mideas, Midn, Mier1, Miga1, Mipep, Mir150, Mir1932, Mir25, Mir3093, Mir484, Mir503hg, Mir5122, Mir5130, Mir5131, Mir5133, Mir5135, Mknk1, Mkrn3, Mks1, Mlh3, Mmadhc, Mmgt1, Mob3a,
Mok, Mospd1, Mpv17l2, Mpzl3, Mrc2, Mrgprf, Mrnip, Mrpl10, Mrpl22, Mrpl32, Mrpl42, Mrpl51, Mrpl58, Mrps12, Mrps17, Mrps18c, Mrps26, Mrps30, Mrps6, Msh2, Msx1, Mtif3, Mtmr12, Mtmr9, Mto1,
Mtr, Mtss1, Mtss2, Mturn, Mtus1, Mtx3, Mvb12a, Mycbp2, Mycn, Myh9, Myl12b, Myl6, Myl9, Mylip, Mzt2, Naa30, Naaladl1, Nab2, Nabp2, Nacc1, Nags, Nap1l1, Napa, Naxe, Nbea,
Ncbp3, Nceh1, Ncf4, Ndfip1, Ndrg1, Ndufa8, Ndufab1, Ndufaf1, Ndufb10, Ndufb8, Ndufb9, Ndufc1, Ndufv2, Nek9, Nelfa, Neurl3, Nfatc2, Nfatc2ip, Nfib, Nfkbie, Nherf1, Nhlrc1, Nhlrc3, Nhsl3, Nifk,
Ninj1, Nipsnap1, Nlk, Nlrc3, Nmd3, Nme4, Nmrk1, Nmt1, Nnt, Nob1, Arc, Nol9, Nop10, Nop53, Nop58, Nos2, Notch1, Notch4, Npc1, Nppc, Nprl3, Nptx2, Nptxr, Nqo1, Nr1d1,
Nr1h2, Nr1i2, Nr2c1, Nr4a1, Tec, Nrbf2, Nrbp1, Nrip1, Nrip3, Nrm, Nrtn, Nsfl1c, Nsun5, Nt5c, Ntaq1, Ntn4, Nudt17, Nup188, Nup50, Nup98, Nupr2, Oas1b, Oas2, Oas3, Obi1,
Ociad2, Ocrl, Ogfrl1, Oplah, Opn3, Id3, Orai1, Ormdl2, Ormdl3, Osbpl8, Oscp1, Osgepl1, Osgin1, Osr2, Otud3, Ovca2, Ovol1, Oxld1, Pabir2, Pabpc1, Pacc1, Paf1, Paip2, Pak2, Pakap,
Pals2, Pank4, Papola, Papolg, Paqr8, Pard3b, Parg, Parl, Parm1, Parp1, Parp14, Parp2, Pawr, Pax3, Pbdc1, Pbrm1, Pcdh17, Pcdh19, Pcdhgc3, Pcf11, Pcgf3, Pck1, Pcmtd2, Pcna, Pcsk5,
Pcsk6, Pcsk9, Pcyox1l, Pcyt2, Pdcd2l, Pdcd4, Pdcd5, Pde3b, Pde6d, Pde7a, Pdha1, Pdia6, Pdk3, Pdk4, Pdlim2, Pdlim7, Pdss1, Pdzd11, Peg3, Per1, Pex11a, Pex14, Pfdn1, Pfdn2, Pfdn5,
Pfkp, Pglyrp1, Pgrmc1, Phaf1, Phf5a, Phgr1, Phldb1, Phrf1, Pias4, Pierce1, Piezo1, Pigbos1, Pigo, Pik3ap1, Pik3c3, Pik3r4, Pim2, Pin1, Pin4, Pip4p1, Pip5k1a, Pisd, Pitpnc1, Pkdcc, Pla2g10os,
Pla2g12b, Plac8, Plagl2, Plat, Plau, Plbd1, Plcb3, Plcg1, Plek2, Plekha1, Plekha3, Plekha5, Plekhh3, Plekho2, Plk3, Pllp, Plppr1, Plxna2, Plxna3, Plxna4, Pmaip1, Pnma8b, Pnpla1, Pnpla3, Pnpt1,
Pof1b, Poglut1, Poldip2, Polr1f, Polr1h, Polr2e, Polr2f, Polr2g, Polr2k, Polr2l, Polr3gl, Pomk, Ppdpf, Ppid, Ppif, Ppig, Ppl, Ppm1h, Ppme1, Ppp1r13b, Ppp1r14d, Ppp1r1b, Ppp1r2, Ppp1r35, Ppp2cb,
Ppp2r1a, Ppp2r5d, Ppp3cc, Ppp4c, Ppp4r2, Ppp6r1, Pptc7, Praf2, Prap1, Prcc, Prdx1, Prdx6, Prelid1, Prelid2, Prelid3b, Prep, Prkab1, Prkca, Prkcb, Prkcz, Prorp, Pros1, Prox1, Prpf18, Prpf38b,
Prpf40a, Prps2, Prpsap1, Prr14l, Prr15l, Prrc2b, Prss32, Prxl2a, Prxl2b, Pskh1, Psma7, Psmb1, Psmb7, Psmb9, Psmc5, Psmd10, Psmd11, Psmd13, Psmd4, Psme1, Psme3, Psmg1, Psmg3, Pspc1, Pstpip1,
Ptdss2, Ptgr1, Ptgr3, Pthlh, Ptms, Ptov1, Ptpdc1, Ptpn7, Ptpre, Ptprg, Ptrh1, Pts, Pus7, Pxdc1, Pxmp2, Pmp22, Pycr1, Pygb, Pygm, Pym1, Qpctl, Qtrt1, Rab11a, Rab11fip1, Rab18, Rab19,
Rab21, Rab25, Rab26os, Rab28, Rab36, Rab3d, Rab3gap2, Rab3ip, Rab43, Rab5c, Rabepk, Rabgap1, Rabif, Rabl6, Rac1, Rack1, Rad18, Rad23a, Rad52, Rad9a, Ralgapa2, Ramp3, Ranbp6, Rap1b, Rapgef3,
Rasa2, Rasa3, Rasd1, Rasgrp1, Rasl11b, Rassf5, Raver1, Rbak, Rbfa, Rbm17, Rbm19, Rbm4, Rbsn, Rcc1l, Rdh5, Rel, Retsat, Rev1, Rev3l, Rfc3, Rfc5, Rflna, Rfwd3, Rgcc, Rgl1,
Rgs19, Rhbdl3, Rhbg, Rhob, Rhov, Ribc2, Rictor, Ring1, Rint1, Ripk2, Rmnd5b, Rnd1, Rnd3, Rnf10, Rnf111, Rnf121, Rnf122, Rnf141, Zfp36, Rnf144a, Rnf149, Rnf187, Romo1, Rp2, Rpe, Rpf1,
Rpf2, Rpl14, Rpl22, Rpl22l1, Rpl32, Rpl34, Rpl34-ps1, Rpl36, Rplp2, Rpp21, Rps10, Rps12, Rps18, Rps19bp1, Rps20, Rps28, Rps6ka4, Rps6ka5, Rps9, Rptor, Rpusd3, Rsad2, Rsl1d1, Rtcb, Rufy1,
Rundc1, Runx1t1, Runx3, Rxrb, Rxylt1, Sack1c, Sack1d, Sack1e, Sae1, Safb, Samd4, Sap18b, Sap30bp, Sart3, Sbk1, Scaf4, Scara3, Sccpdh, Scfd1, Scn1b, Scoc, Scpep1, Scrib, Scyl3, Sdc1,
Sdc4, Sec11a, Sec11c, Sec13, Sec14l2, Sec22b, Selenoo, Sema3g, Sema4d, Sema6a, Sema7a, Sephs2, Septin1, Septin11, Serpinb1a, Sertad1, Sertad2, Sertad3, Sesn2, Sestd1, Set, Setd6, Sfrp1, Sfrp2, Sgk2,
Sgsm2, Sgta, Sh2b3, Sh3bgrl2, Sh3bp1, Shisa5, Shpk, Shq1, Siah1a, Sik1, Simc1, Slain1, Slbp, Slc12a2, Slc15a1, Slc15a4, Slc16a1, Slc16a10, Rfc1, Dda1, Slc1a1, Slc1a4, Slc22a1, Slc22a23, Slc25a12,
Slc25a17, Slc25a26, Slc25a34, Slc25a4, Slc25a42, Slc25a46, Slc25a5, Slc27a2, Slc28a1, Slc29a1, Slc29a3, Slc2a8, Slc30a1, Slc33a2, Slc34a2, Slc35b1, Slc35d2, Slc35e1, Slc35e3, Slc38a2, Sat2, Slc39a9, Slc43a1, Slc46a3, Slc49a3, Slc52a3,
Slc5a11, Slc5a3, Slc60a2-ps1, Slc60a2-ps2, Slc6a19, Slc6a20a, Slc7a5, Slc7a6os, Slc9a1, Slco2a1, Slfn2, Slfn5, Slit2, Slx1b, Smad4, Smad6, Smap2, Smarcad1, Smdt1, Smim14, Smim15, Smim24, Smim33, Smoc1, Smpdl3b,
Sms, Smtnl2, Smurf1, Smyd3, Smyd5, Snai1, Snai2, Snai3, Snapc2, Snapc3, Snf8, Snhg12, Snhg15, Snhg17, Snhg5, Snhg6, Snhg7, Snhg8, Snph, Snrnp200, Snrnp70, Snrpb, Snrpb2, Snrpe, Sntb2,
Snupn, Snx15, Snx4, Snx6, Snx9, Socs1, Sord, Sos1, Sox18, Sox21, Sox4, Sox7, Spag5, Spcs2, Specc1, Spire2, Spon1, Spon2, Spr, Spred2, Sprtn, Spry1, Spsb1, Spsb2, Sptlc1,
Sqle, Sqstm1, Srf, Srgap3, Srpk1, Srprb, Srrd, Srsf2, Srsf7, Ssh1, Sspn, Ssr2, Ssr3, Ssrp1, St13, St14, St3gal4, St3gal6, St7l, Stag1, Stam2, Stambp, Stap2, Stard4, Stard5,
Stard6, Stat2, Stc2, Stk26, Stn1, Stoml2, Strip1, Strip2, Strn3, Stt3a, Stt3b, Stx18, Stxbp2, Stxbp6, Sub1, Suclg2, Sumf2, Sumo1, Supt5, Supt6, Supv3l1, Surf6, Suz12, Synm, Synrg,
Sytl1, Tab3, Taco1, Tada2a, Tada2b, Taf10, Taf2, Taf4b, Taf6, Tamm41, Tapt1, Tarbp1, Tasor, Tbc1d22b, Tbca, Tbl2, Tbx21, Tc2n, Tcf12, Tcf15, Tcf21, Tcf25, Tcf7l2, Tcp1, Tcp11l2,
Tcta, Tctn1, Tedc2, Tent5c, Terb1, Terc, Tesk1, Tex2, Tfam, Tfb1m, Tfcp2l1, Tfpt, Tgfbi, Tgfbr1, Tgfbr2, Tgoln2, Thbs1, Themis2, Themis3, Thoc3, Thoc5, Thrb, Thumpd1, Tigd3, Timm17b,
Timm50, Tiparp, Tlcd2, Tldc2, Tle2, Tm4sf20, Tm4sf5, Tma7, Tmed1, Tmed10, Tmed4, Tmed6, Tmem127, Tmem164, Tmem171, Tmem18, Tmem201, Tmem203, Tmem209, Tmem231, Tmem234, Tmem238, Tmem240, Tmem243, Tmem245,
Tmem39b, Tmem41b, Tmem44, Tmem50b, Tmem64, Tmem88, Tmem98, Tmie, Tmt1a, Tmt1b, Tmx4, Tnf, Tnfaip8l2, Tnfrsf12a, Tnfrsf13c, Tnfrsf14, Tnfrsf1a, Tnfrsf23, Tnfsf9, Tnk1, Tnks, Tnpo3, Tns2, Tob1, Tom1l1,
Tomm34, Tomm5, Top1mt, Top2b, Tor1b, Tor3a, Tpcn1, Tpd52l2, Tpm1, Tpm4, Tra2b, Traf3ip3, Trappc2b, Trappc6b, Trf, Trib1, Trim3, Trim47, Trim59, Trip12, Trmt1l, Tsfm, Tspan1, Tspan13, Tspan14,
Tspan15, Tspan31, Tssk2, Ttc1, Ttc13, Ttc22, Ttc4, Ttc5, Ttf2, Tti2, Ttll4, Tuba4a, Tubal3, Tubb2a, Tubb2b, Tubb6, Tubgcp3, Twf1, Txndc11, Txnip, Tyms, Tyrobp, Uaca, Uba2, Ubac2,
Ubald2, Ubap2l, Ube2a, Ube2c, Ube2h, Ube2o, Ube2q1, Ube2s, Ube3c, Ube4b, Ubiad1, Ubn2, Ubqln2, Ubr2, Ubr4, Ubxn2a, Ubxn4, Uckl1, Ufm1, Ufsp2, Uhmk1, Uhrf2, Umps, Unc119, Unc5cl,
Uqcc2, Uqcrb, Urod, Ush1c, Usp10, Usp15, Usp27x, Usp3, Usp38, Usp40, Ust, Utp11, Utp4, Vac14, Vamp1, Vamp2, Vamp3, Vapb, Vcl, Vcpip1, Vdac2, Vegfa, Vim, Vps13a, Vps13b,
Vps13c, Vps25, Vps28, Vps50, Vps51, Vps53, Wapl, Washc5, Wdr26, Wdr44, Wdr6, Wdr70, Wdr75, Wdr90, Wipf1, Wnk1, Wnt9b, Xab2, Xkr5, Xpa, Xpo1, Xpo4, Xpo6, Xrcc1, Yeats4,
Yju2, Zbed5-ps, Zbp1, Zbtb43, Zc3h10, Zc3h11a, Zc3h3, Zc3hav1l, Zcchc10, Zcrb1, Zdhhc18, Zdhhc20, Zfp106, Zfp12, Zfp128, Zfp146, Zfp169, Zfp184, Zfp275, Zfp296, Zfp322a, Zfp334, Zfp354b, Zfp36l1, Zfp36l2,
Zfp40, Zfp507, Zfp512, Zfp518a, Zfp59, Zfp598, Zfp599, Zfp60, Zfp607a, Zfp607b, Zfp661, Zfp747, Zfp747l1, Zfp764, Zfp770, Zfp810, Zfp82, Zfp865, Zfp871, Zfp873, Zfp938, Zfp939, Zfp948, Zfp952, Zfp964,
Zfp974, Zfpl1, Zfpm1, Zfr, Zfta, Zfyve16, Zhx3, Zkscan4, Zmat1, Zmynd10, Znhit3, Zranb2, Zscan22, Zswim6, Zup1, Zwint, Zzef1
